Organism: Homo sapiens
Source: DisGeNET, all sources
Class: Mental or Behavioral Dysfunction

Score 0.1 to 0.3 (17):
- BMPR1A (bone morphogenetic protein receptor type 1A)
- GRIN2A (glutamate ionotropic receptor NMDA type subunit 2A)
- MSH6 (mutS homolog 6)
- KRAS (KRas proto-oncogene, GTPase)
- EPCAM (epithelial cell adhesion molecule)
- MLH1 (mutL homolog 1)
- MSH2 (mutS homolog 2)
- PIK3CA (phosphatidylinositol-4,5-bisphosphate 3-kinase catalytic subunit alpha)
- PMS1 (PMS1 homolog 1, mismatch repair system component)
- PMS2 (PMS1 homolog 2, mismatch repair system component)
- RPS20 (ribosomal protein S20)
- TGFBR2 (transforming growth factor beta receptor 2)
- TYROBP (transmembrane immune signaling adaptor TYROBP)
- FAN1 (FANCD2 and FANCI associated nuclease 1)
- MLH3 (mutL homolog 3)
- TREM2 (triggering receptor expressed on myeloid cells 2)
- SEMA4A (semaphorin 4A)

Disease: Agnosia
UMLS: C0001816
